# coproporphyrinogen oxidase activity

Organism: Arabidopsis thaliana
Source: Gene Ontology annotations
Aspect: molecular function
Evidence codes: IBA biological aspect of ancestor; IEA electronic annotation

Catalysis of the reaction: coproporphyrinogen III + 2 H+ + O2 = 2 CO2 + 2 H2O + protoporphyrinogen IX.

Genes annotated directly (3):
- LIN2 (Coproporphyrinogen III oxidase): enables, IEA; IBA
- hemf2 (Coproporphyrinogen III oxidase): enables, IEA
- AT5G63290 (Radical SAM superfamily protein): enables, IEA

Identifier: GO:0004109
Synonyms: coprogen oxidase activity; coproporphyrinogen-III oxidase activity; coproporphyrinogenase activity
Parent terms: is a oxidoreductase activity, acting on the CH-CH group of donors, oxygen as acceptor
